# apoptosis: decreased (hydrogen peroxide)

Organism: Saccharomyces cerevisiae S288C
Source: Saccharomyces Genome Database phenotype annotations

Genes whose perturbation gives this phenotype (6):
- NDI1 (NADH-ubiquinone reductase (H(+)-translocating) NDI1): null, classical genetics, elevated resistance to hydrogen peroxide-induced cell death, based on viability assays PMID:37616576
- ATE1 (arginyltransferase): null, classical genetics, greatly attenuated H2O2-induced apoptosis, assessed using a TUNEL assay, as well as viability based  PMID:27685622
- NMA111 (Nma111p): null, classical genetics, elevated resistance to hydrogen peroxide-induced cell death, based on viability assays PMID:37616576
- MCA1 (Ca(2+)-dependent cysteine protease MCA1): null, classical genetics, elevated resistance to hydrogen peroxide-induced cell death, based on viability assays PMID:37616576
- RHO5 (Rho family GTPase RHO5): null, classical genetics, reduction in ROS levels relative to wt, few misshapen or fragmented nuclei (DAPI) and reduced DNA fr PMID:18216266
- AIF1 (Aif1p): null, classical genetics, increased survival rate compared to H2O2 treated wild type cells; similar results after acetic acid  PMID:15381687

Parent terms: is a apoptosis: decreased
